# absorption of visible light

Organism: Sus scrofa
Source: Gene Ontology annotations
Aspect: biological process
Evidence codes: IBA biological aspect of ancestor; IEA electronic annotation; ISS sequence or structural similarity

The reception of a (visible light) photon by a cell, visible light being defined as having a wavelength within the range 380-780 nm.

Genes annotated directly (2):
- RHO (rhodopsin): involved in, ISS; IBA; IEA
- OPN1SW (opsin 1, short wave sensitive): involved in, IBA; IEA

Identifier: GO:0016038
Parent terms: is a light absorption
